# negative regulation of calcium ion import across plasma membrane

Organism: Candida parapsilosis CDC317
Source: Gene Ontology annotations
Aspect: biological process
Evidence codes: IEA electronic annotation

Any process that stops, prevents or reduces the frequency, rate or extent of calcium ion import across plasma membrane.

Genes annotated directly (1):
- CMP1 (calcineurin catalytic subunit A): acts upstream of or within, IEA

Identifier: GO:1905949
Synonyms: down regulation of calcium ion import across plasma membrane; down-regulation of calcium ion import across plasma membrane; downregulation of calcium ion import across plasma membrane
Parent terms: is a negative regulation of calcium ion import; is a negative regulation of calcium ion transmembrane transport; is a regulation of calcium ion import across plasma membrane
Regulates: negatively regulates calcium ion import across plasma membrane
